Disease: Charcot-Marie-Tooth disease dominant intermediate B
Species: Xenopus laevis
Database: Alliance of Genome Resources disease annotations
Description: A Charcot-Marie-Tooth disease intermediate type that has material basis in mutation in the gene encoding dynamin-2 (DNM2).
Identifier: DOID:0110197
Synonyms: Charcot-Marie-Tooth Neuropathy, Dominant Intermediate B; CMTDI1; CMTDIB; DI-CMTB; DNM2-related intermediate Charcot-Marie-Tooth neuropathy
Parent terms: is a Charcot-Marie-Tooth disease intermediate type; is a autosomal dominant disease
Evidence codes: IEA electronic annotation

Associated genes (2):
- dnm2.L (dynamin 2 L homeolog): implicated via orthology, IEA based on DNM2 (Hsa)
- dnm2.S (dynamin 2 S homeolog): implicated via orthology, IEA based on DNM2 (Hsa)
